# renin secretion into blood stream

Organism: Homo sapiens
Source: Gene Ontology annotations
Aspect: biological process
Evidence codes: IEA electronic annotation; IEP expression pattern

The regulated release of renin into the blood stream by juxtoglomerular cells.

Genes annotated directly (2):
- EDNRB (endothelin receptor type B): involved in, IEA
- PCSK5 (proprotein convertase subtilisin/kexin type 5): involved in, IEP PMID:8901832

Identifier: GO:0002001
Synonyms: renin release into blood stream
Parent terms: is a protein secretion; is a signal release; part of renal response to blood flow involved in circulatory renin-angiotensin regulation of systemic arterial blood pressure
